Gene group: ASAP complex subunits
Species: Homo sapiens
Database: HGNC gene groups
Description: The ASAP complex interacts with the exon-junction complex (EJC), a messenger ribonucleoprotein complex involved in post-transcriptional regulation. The three ASAP subunits (Acinus, RNPS1 and SAP18) have been individually implicated in transcriptional regulation, pre-mRNA splicing and mRNA quality control. References: PMID:22388736, PMID:20966198, PMID:25205379.
Identifier: HGNC group 1236

Members (3):
- ACIN1 (apoptotic chromatin condensation inducer 1)
- RNPS1 (RNA binding protein with serine rich domain 1)
- SAP18 (Sin3A associated protein 18)
